# microtubule end

Organism: Candidozyma auris
Source: Gene Ontology annotations
Aspect: cellular component
Evidence codes: IEA electronic annotation

Any end of a microtubule. Microtubule ends differ in that the so-called microtubule plus-end is the one that preferentially grows by polymerization, with respect to the minus-end.

Genes annotated directly (2):
- B9J08_000970: located in, IEA
- B9J08_003828: located in, IEA

Further genes annotated to more specific terms (3):
B9J08_002403, B9J08_003034, B9J08_004970

Identifier: GO:1990752
Parent terms: is a cellular anatomical structure; part of microtubule
Child terms with annotated genes: microtubule plus-end (5); microtubule minus-end (1); mitotic spindle astral microtubule end (1)
